# Progressive supranuclear palsy

Organism: Homo sapiens
Source: miEAA, MNDR precursor

microRNAs (501):
hsa-mir-614, hsa-mir-544a, hsa-mir-181a-2, hsa-mir-1302-3, hsa-mir-590, hsa-mir-550a-3, hsa-mir-663a, hsa-mir-1260a, hsa-mir-183, hsa-mir-130b, hsa-mir-1305, hsa-mir-552, hsa-mir-424, hsa-mir-18b, hsa-mir-101-1, hsa-mir-941-1, hsa-mir-3186, hsa-mir-650, hsa-mir-944, hsa-mir-143, hsa-mir-138-2, hsa-mir-519c, hsa-mir-448, hsa-mir-9-1, hsa-mir-323b,
hsa-mir-378d-2, hsa-mir-26b, hsa-mir-874, hsa-mir-657, hsa-mir-515-2, hsa-mir-346, hsa-mir-362, hsa-mir-1179, hsa-mir-7-1, hsa-mir-516b-1, hsa-mir-605, hsa-mir-421, hsa-mir-429, hsa-mir-1233-2, hsa-mir-320d-1, hsa-mir-922, hsa-mir-1249, hsa-mir-192, hsa-mir-330, hsa-mir-105-2, hsa-mir-7-3, hsa-mir-127, hsa-mir-655, hsa-mir-617, hsa-mir-26a-2,
hsa-mir-483, hsa-mir-520f, hsa-mir-24-2, hsa-mir-202, hsa-mir-551a, hsa-mir-381, hsa-mir-941-4, hsa-mir-135b, hsa-mir-133a-1, hsa-mir-1290, hsa-mir-570, hsa-mir-130a, hsa-mir-323a, hsa-mir-518e, hsa-mir-23a, hsa-mir-504, hsa-mir-101-2, hsa-mir-642b, hsa-mir-124-1, hsa-mir-135a-2, hsa-mir-133b, hsa-mir-744, hsa-mir-1245a, hsa-mir-129-2, hsa-mir-548d-2,
hsa-mir-493, hsa-mir-508, hsa-mir-514a-3, hsa-mir-194-2, hsa-mir-376a-1, hsa-mir-1469, hsa-mir-519e, hsa-mir-181b-2, hsa-mir-376c, hsa-mir-134, hsa-mir-577, hsa-mir-873, hsa-mir-193b, hsa-mir-181b-1, hsa-mir-608, hsa-mir-103b-2, hsa-mir-2355, hsa-let-7a-3, hsa-mir-1299, hsa-mir-548a-1, hsa-mir-633, hsa-mir-33a, hsa-mir-29c, hsa-mir-532, hsa-mir-510,
hsa-mir-3179-1, hsa-mir-487a, hsa-mir-1229, hsa-mir-139, hsa-mir-3196, hsa-mir-1181, hsa-mir-509-2, hsa-mir-302c, hsa-mir-379, hsa-mir-29b-2, hsa-mir-324, hsa-mir-542, hsa-mir-514a-2, hsa-mir-1296, hsa-mir-376b, hsa-mir-148a, hsa-mir-599, hsa-mir-518b, hsa-mir-199a-2, hsa-mir-378e, hsa-mir-214, hsa-mir-521-1, hsa-mir-32, hsa-mir-1207, hsa-mir-140,
hsa-mir-506, hsa-mir-218-2, hsa-mir-432, hsa-mir-431, hsa-mir-151b, hsa-mir-33b, hsa-mir-200b, hsa-mir-188, hsa-mir-302d, hsa-mir-27a, hsa-let-7d, hsa-mir-147b, hsa-mir-378b, hsa-mir-378c, hsa-mir-449b, hsa-mir-34a, hsa-mir-1234, hsa-mir-122, hsa-mir-100, hsa-mir-3179-3, hsa-mir-142, hsa-mir-564, hsa-mir-941-3, hsa-mir-518c, hsa-mir-410,
hsa-mir-583, hsa-mir-298, hsa-mir-520e, hsa-mir-598, hsa-mir-610, hsa-mir-659, hsa-mir-548b, hsa-mir-147a, hsa-mir-507, hsa-mir-1302-6, hsa-mir-367, hsa-mir-10b, hsa-mir-1258, hsa-mir-16-2, hsa-mir-339, hsa-mir-378h, hsa-mir-500b, hsa-mir-1-2, hsa-mir-224, hsa-mir-522, hsa-mir-765, hsa-mir-630, hsa-mir-124-3, hsa-let-7f-1, hsa-mir-24-1,
hsa-mir-516a-1, hsa-mir-10a, hsa-mir-146b, hsa-mir-15a, hsa-mir-1297, hsa-mir-1-1, hsa-mir-182, hsa-mir-297, hsa-mir-105-1, hsa-mir-326, hsa-mir-197, hsa-mir-103a-1, hsa-mir-340, hsa-mir-449c, hsa-mir-423, hsa-mir-125b-1, hsa-mir-125a, hsa-mir-622, hsa-mir-561, hsa-mir-1285-1, hsa-mir-128-1, hsa-mir-302a, hsa-mir-520h, hsa-mir-190a, hsa-mir-409,
hsa-mir-595, hsa-mir-938, hsa-mir-711, hsa-mir-320b-1, hsa-mir-490, hsa-mir-1256, hsa-mir-93, hsa-mir-514a-1, hsa-mir-9-3, hsa-mir-495, hsa-mir-30e, hsa-mir-766, hsa-mir-767, hsa-mir-550b-2, hsa-mir-1285-2, hsa-mir-646, hsa-mir-320a, hsa-mir-30b, hsa-mir-103a-2, hsa-mir-519a-2, hsa-mir-518f, hsa-mir-20b, hsa-let-7e, hsa-mir-548d-1, hsa-mir-320c-2,
hsa-mir-320d-2, hsa-mir-758, hsa-mir-487b, hsa-mir-212, hsa-mir-217, hsa-mir-500a, hsa-mir-516a-2, hsa-mir-296, hsa-mir-2110, hsa-mir-28, hsa-mir-196a-2, hsa-mir-1231, hsa-mir-1271, hsa-mir-516b-2, hsa-mir-190b, hsa-mir-3163, hsa-mir-942, hsa-mir-526a-1, hsa-mir-524, hsa-mir-19a, hsa-mir-331, hsa-mir-422a, hsa-mir-596, hsa-mir-186, hsa-mir-718,
hsa-mir-92a-1, hsa-mir-660, hsa-mir-208a, hsa-mir-27b, hsa-mir-661, hsa-mir-328, hsa-mir-384, hsa-mir-1227, hsa-mir-548a-2, hsa-mir-200a, hsa-mir-19b-2, hsa-mir-515-1, hsa-mir-513c, hsa-mir-548c, hsa-mir-154, hsa-mir-509-1, hsa-mir-3148, hsa-mir-23b, hsa-mir-512-1, hsa-mir-513a-1, hsa-mir-26a-1, hsa-mir-320c-1, hsa-mir-591, hsa-mir-361, hsa-mir-378f,
hsa-mir-199a-1, hsa-mir-519b, hsa-mir-512-2, hsa-mir-144, hsa-mir-4257, hsa-mir-181d, hsa-mir-521-2, hsa-mir-647, hsa-mir-320b-2, hsa-mir-3130-1, hsa-mir-103b-1, hsa-mir-1202, hsa-mir-517c, hsa-mir-648, hsa-mir-1301, hsa-mir-149, hsa-mir-621, hsa-mir-451b, hsa-mir-632, hsa-mir-1273c, hsa-mir-30d, hsa-mir-152, hsa-mir-455, hsa-mir-150, hsa-mir-523,
hsa-mir-503, hsa-mir-519d, hsa-mir-497, hsa-mir-138-1, hsa-mir-329-1, hsa-mir-221, hsa-mir-567, hsa-mir-204, hsa-mir-584, hsa-mir-1302-1, hsa-mir-342, hsa-mir-518a-1, hsa-mir-548a-3, hsa-mir-612, hsa-let-7a-1, hsa-mir-30c-1, hsa-mir-1183, hsa-mir-208b, hsa-mir-3940, hsa-mir-124-2, hsa-mir-449a, hsa-let-7g, hsa-mir-300, hsa-mir-484, hsa-mir-30a,
hsa-mir-151a, hsa-mir-107, hsa-mir-519a-1, hsa-mir-17, hsa-mir-20a, hsa-mir-374a, hsa-mir-488, hsa-let-7c, hsa-mir-592, hsa-mir-301b, hsa-mir-371a, hsa-mir-1246, hsa-mir-1302-2, hsa-mir-370, hsa-mir-301a, hsa-mir-337, hsa-mir-1266, hsa-mir-624, hsa-mir-383, hsa-mir-34c, hsa-mir-200c, hsa-mir-572, hsa-mir-571, hsa-mir-125b-2, hsa-mir-136,
hsa-mir-16-1, hsa-mir-374b, hsa-mir-575, hsa-mir-3179-2, hsa-mir-21, hsa-mir-18a, hsa-mir-302e, hsa-mir-181a-1, hsa-mir-378d-1, hsa-mir-602, hsa-mir-378a, hsa-mir-450b, hsa-mir-325, hsa-mir-518a-2, hsa-mir-145, hsa-mir-494, hsa-mir-642a, hsa-mir-3130-2, hsa-mir-195, hsa-mir-29b-1, hsa-mir-345, hsa-mir-29a, hsa-mir-216b, hsa-mir-1302-4, hsa-mir-99a,
hsa-mir-491, hsa-mir-216a, hsa-mir-425, hsa-mir-640, hsa-mir-1471, hsa-mir-95, hsa-mir-181c, hsa-let-7a-2, hsa-mir-526b, hsa-mir-550b-1, hsa-mir-369, hsa-mir-363, hsa-mir-629, hsa-mir-1302-5, hsa-mir-498, hsa-mir-520d, hsa-mir-574, hsa-mir-335, hsa-mir-98, hsa-mir-652, hsa-mir-1303, hsa-mir-141, hsa-mir-4306, hsa-mir-658, hsa-mir-378g,
hsa-mir-31, hsa-mir-454, hsa-mir-450a-2, hsa-let-7b, hsa-mir-625, hsa-mir-153-1, hsa-mir-132, hsa-mir-376a-2, hsa-mir-451a, hsa-mir-375, hsa-mir-616, hsa-mir-492, hsa-mir-133a-2, hsa-mir-550a-2, hsa-mir-99b, hsa-mir-501, hsa-mir-9-2, hsa-mir-377, hsa-mir-1302-8, hsa-mir-96, hsa-mir-1322, hsa-mir-411, hsa-mir-526a-2, hsa-mir-520c, hsa-mir-485,
hsa-mir-509-3, hsa-mir-365a, hsa-mir-1293, hsa-mir-129-1, hsa-mir-222, hsa-mir-194-1, hsa-mir-135a-1, hsa-mir-372, hsa-mir-205, hsa-mir-153-2, hsa-mir-1286, hsa-mir-1302-7, hsa-mir-329-2, hsa-mir-513b, hsa-mir-1245b, hsa-mir-668, hsa-mir-320e, hsa-mir-211, hsa-mir-520b, hsa-mir-382, hsa-mir-187, hsa-mir-636, hsa-mir-302f, hsa-mir-502, hsa-mir-544b,
hsa-mir-593, hsa-mir-527, hsa-mir-499b, hsa-let-7i, hsa-mir-520g, hsa-mir-215, hsa-mir-2861, hsa-mir-1233-1, hsa-mir-106a, hsa-mir-22, hsa-mir-603, hsa-mir-489, hsa-mir-106b, hsa-mir-520a, hsa-mir-452, hsa-mir-525, hsa-mir-191, hsa-mir-378i, hsa-mir-7-2, hsa-mir-128-2, hsa-mir-499a, hsa-mir-148b, hsa-mir-539, hsa-mir-218-1, hsa-mir-663b,
hsa-mir-338, hsa-mir-1323, hsa-mir-15b, hsa-let-7f-2, hsa-mir-628, hsa-mir-450a-1, hsa-mir-199b, hsa-mir-126, hsa-mir-433, hsa-mir-550a-1, hsa-mir-19b-1, hsa-mir-933, hsa-mir-302b, hsa-mir-708, hsa-mir-365b, hsa-mir-196a-1, hsa-mir-193a, hsa-mir-569, hsa-mir-155, hsa-mir-223, hsa-mir-210, hsa-mir-513a-2, hsa-mir-517a, hsa-mir-34b, hsa-mir-299,
hsa-mir-196b
